# Birk-Landau-Perez Syndrome

Organism: Homo sapiens
Source: Rat Genome Database disease ontology annotations
Evidence codes: IAGP association of genotype and phenotype

Genes annotated directly (1):
- SLC30A9 (solute carrier family 30 member 9): IAGP from ClinVar; IAGP from OMIM; IAGP from ClinVar PMID:25741868

Identifier: DOID:9007774
Synonyms: BILAPES; PSYCHOMOTOR REGRESSION-OCULOMOTOR APRAXIA-MOVEMENT DISORDER-NEPHROPATHY SYNDROME; SLC30A9-RELATED DISORDER
Parent terms: is a syndrome; is a Multiple Abnormalities
